Organism: Homo sapiens
Source: DisGeNET, all sources
Class: Finding

Score 0.1 to 0.3 (6):
BRAF, CDC42, PDHA1, USP9X, SIN3A, SMOC1

Disease: Flared nostrils abnormality
UMLS: C4551517
